dendrite membrane
Mus musculus, Gene Ontology annotations

The portion of the plasma membrane surrounding a dendrite.

Identifier: GO:0032590
Parent terms: is a neuron projection membrane; part of dendrite
Child terms with annotated genes: dendritic spine membrane (23)
Aspect: cellular component
Evidence codes: IBA biological aspect of ancestor; IDA direct assay; IEA electronic annotation; IMP mutant phenotype; ISO sequence orthology; ISS sequence or structural similarity

Genes annotated directly (13):
- Akap5 (A kinase anchor protein 5): is active in, IBA | located in, ISO
- Dagla (diacylglycerol lipase, alpha): is active in, IBA | located in, IEA; ISO
- Gabra2 (gamma-aminobutyric acid type A receptor subunit alpha 2): is active in, IBA | located in, ISO
- Gabrg2 (gamma-aminobutyric acid type A receptor, subunit gamma 2): is active in, IBA | located in, ISO
- Gria1 (glutamate receptor, ionotropic, AMPA1 (alpha 1)): located in, IDA (part of hippocampal neuron) PMID:21795692; ISO | part of, IMP PMID:21795692
- Kcnb1 (potassium voltage gated channel, Shab-related subfamily, member 1): is active in, IBA | located in, ISO; IEA
- Kcnc1 (potassium voltage gated channel, Shaw-related subfamily, member 1): is active in, IBA | located in, IDA PMID:18682278
- Kcnc3 (potassium voltage gated channel, Shaw-related subfamily, member 3): is active in, IBA | located in, IDA PMID:18682278
- Lamp5 (lysosomal-associated membrane protein family, member 5): located in, IDA PMID:17215451
- Mpp2 (membrane protein, palmitoylated 2 (MAGUK p55 subfamily member 2)): located in, IDA PMID:26880549
- Sgce (sarcoglycan, epsilon): located in, IDA PMID:17200151
- Thy1 (thymus cell antigen 1, theta): located in, ISS; ISO
- Trpc2 (transient receptor potential cation channel, subfamily C, member 2): located in, IMP PMID:14642279

Genes annotated directly: is active in, IBA (10):
Gabra4 Kcnc4 Gabre Gabrg1 Gabra1 Gabra3 Gabra5 Gabra6 Gabrg3 Kcnc2

Genes annotated directly: located in, ISO (12):
Atp2b1, Cacna1d, Cacng8, Gabarapl1, Gria2, Grin1, Grin2a, Hpca, Insr, Ngfr, Oprm1, Palm

Genes annotated directly: located in, ISO; IEA (8):
- Slc12a5 (solute carrier family 12, member 5)
- Tacr3 (tachykinin receptor 3)
- Atf4 (activating transcription factor 4)
- Hcn2 (hyperpolarization-activated, cyclic nucleotide-gated K+ 2)
- Oprd1 (opioid receptor, delta 1)
- Reg1 (regenerating islet-derived 1)
- Wls (wntless WNT ligand secretion mediator)
- Hcn1 (hyperpolarization activated cyclic nucleotide gated potassium channel 1)

Further genes annotated to more specific terms (16):
- Gper1 (G protein-coupled estrogen receptor 1)
- Shisa7 (shisa family member 7)
- Shisa6 (shisa family member 6)
- Ddn (dendrin)
- Ppp1r9b (protein phosphatase 1, regulatory subunit 9B)
- Slc9a5 (solute carrier family 9 (sodium/hydrogen exchanger), member 5)
- Drd1 (dopamine receptor D1)
- Itga8 (integrin alpha 8)
- Shisa9 (shisa family member 9)
- Icam5 (intercellular adhesion molecule 5, telencephalin)
- Shisa8 (shisa family member 8)
- Trpv1 (transient receptor potential cation channel, subfamily V, member 1)
- Clcn2 (chloride channel, voltage-sensitive 2)
- Lrrc4c (leucine rich repeat containing 4C)
- Atp2b2 (ATPase, Ca++ transporting, plasma membrane 2)
- Atp6ap2 (ATPase, H+ transporting, lysosomal accessory protein 2)
